# Coxsackievirus A12 VP2 protein

Organism: Homo sapiens
Source: Enrichr library Virus-Host PPI P-HIPSTer 2020
Set type: human proteins that interact, or are predicted to interact, with a virus or viral protein
Resource: http://phipster.org/

Genes (30):
- TAPBP (TAP binding protein)
- ELAVL1 (ELAV like RNA binding protein 1)
- STAT1 (signal transducer and activator of transcription 1)
- FLNA (filamin A)
- APP (amyloid beta precursor protein)
- ATM (ATM serine/threonine kinase)
- YWHAB (tyrosine 3-monooxygenase/tryptophan 5-monooxygenase activation protein beta)
- SFN (stratifin)
- TP53 (tumor protein p53)
- NPM1 (nucleophosmin 1)
- STAT3 (signal transducer and activator of transcription 3)
- SELP (selectin P)
- YWHAG (tyrosine 3-monooxygenase/tryptophan 5-monooxygenase activation protein gamma)
- GRB2 (growth factor receptor bound protein 2)
- CSMD3 (CUB and Sushi multiple domains 3)
- YWHAQ (tyrosine 3-monooxygenase/tryptophan 5-monooxygenase activation protein theta)
- CSNK2A1 (casein kinase 2 alpha 1)
- YWHAZ (tyrosine 3-monooxygenase/tryptophan 5-monooxygenase activation protein zeta)
- YWHAE (tyrosine 3-monooxygenase/tryptophan 5-monooxygenase activation protein epsilon)
- CD55 (CD55 molecule (Cromer blood group))
- B2M (beta-2-microglobulin)
- SELE (selectin E)
- EP300 (EP300 lysine acetyltransferase)
- FN1 (fibronectin 1)
- CD8A (CD8 subunit alpha)
- SRC (SRC proto-oncogene, non-receptor tyrosine kinase)
- MASP2 (MBL associated serine protease 2)
- C4BPA (complement component 4 binding protein alpha)
- YWHAH (tyrosine 3-monooxygenase/tryptophan 5-monooxygenase activation protein eta)
- VCAM1 (vascular cell adhesion molecule 1)
